Organism: Pseudomonas aeruginosa PAO1
Source: Gene Ontology annotations
Aspect: molecular function
Evidence codes: IBA biological aspect of ancestor; IDA direct assay; IEA electronic annotation; ISS sequence or structural similarity

Genes annotated directly (9):
- mltB1 (murein hydrolase B): enables, IDA PMID:11790124; IBA
- mltD: enables, IEA
- PA1171 (transglycosylase): enables, IBA; ISS PMID:11790124
- PA1222: enables, IBA
- PA2865 (glycosylase): enables, IBA
- PA2963 (hypothetical protein): enables, IEA
- PA3764: enables, IEA; IBA
- PA3992 (hypothetical protein): enables, IDA PMID:27035839; IBA
- sltB1: enables, IDA PMID:11790124; IBA

Further genes annotated to more specific terms (2):
PA4000 PA4485

GO term: peptidoglycan lytic transglycosylase activity
Catalysis of the cleavage of a peptidoglycan chain into a peptidoglycan chain with N-acetyl-1,6-anhydromuramyl-[peptide] at the reducing end + a peptidoglycan chain with N-acetylglucosamine at the non-reducing end. Includes endolytic transglycosylase activity that fragments the glycan chain internally and exolytic transgylcosylase activity that cleaves a terminal disaccharide from the end of the glycan strand.
Identifier: GO:0008933
Parent terms: is a carbon-oxygen lyase activity, acting on polysaccharides; is a peptidoglycan muralytic activity
Child terms with annotated genes: lytic endotransglycosylase activity (4)
